Organism: Caenorhabditis elegans
Source: WormEnrichr library Coexpression Predicted GO Biological Process 2018
Set type: genes predicted for the term from their co-expression with genes already linked to it

Genes (199):
aagr-1, aagr-2, aat-4, abhd-3.2, abt-4, AC3.5, ace-2, acn-1, acox-1.1, acox-1.2, acox-1.4, acox-1.6, acs-1, act-5, acy-3, adt-2, alp-1, aman-3, amt-4, apy-1, asp-2, asp-3, asp-5, B0303.11, bar-1,
bas-1, bcat-1, bli-3, blmp-1, bre-1, bus-24, bus-4, C01B10.3, C14H10.3, C18B2.5, C26B9.5, C38H2.2, catp-5, catp-7, cept-1, cnnm-2, col-73, copa-1, copb-1, copg-1, cpna-1, cpr-5, cpz-2, csq-1, ctsa-1.1,
ctsa-2, ctsa-3.1, cyp-33C9, cyp-35A2, daf-22, dhcr-24, dhs-28, dpy-13, dpy-18, dpy-31, dpy-4, dpy-5, dpy-8, dpyd-1, eat-17, ech-5, eelo-2, elo-2, elo-3, elo-6, emb-9, epg-3, eps-8, erm-1, F32H5.1,
F35C8.5, F35H10.10, F54D1.6, F56F10.1, famk-1, fbl-1, fozi-1, fshr-1, fut-8, gas-1, gba-1, gck-3, gcp-2.1, glf-1, gly-5, gon-1, got-1.2, grd-5, grh-1, gsnl-1, gta-1, haf-4, haf-9, him-4, hpd-1,
hyl-2, inx-16, itr-1, K02F3.2, K02G10.5, K12H4.7, kcc-1, klf-1, let-805, lev-11, lon-3, lon-8, lrp-1, mans-2, mboa-1, mca-2, mlc-1, mlt-10, mlt-7, mnr-1, moe-3, mrp-1, mrp-3, mxl-3, nas-37,
ncr-1, nekl-3, nep-2, nhl-1, nhx-2, nhx-8, nhx-9, nkb-3, nspg-6, nuo-5, oatr-1, pat-2, pbo-4, pcp-1, pcp-2, pcp-3, pcp-4, pde-6, pept-1, pept-3, pgp-3, phy-2, pmt-2, ptr-1, ptr-18,
qua-1, R07E3.1, R102.4, rig-6, rol-6, sdha-1, sec-23, set-27, slc-36.2, sma-5, smp-2, sptl-1, sqt-1, sqt-2, srf-3, strt-10, suro-1, T04B8.5, T06A4.3, T16G12.1, tag-123, tdo-2, tmem-135, tnt-2, tpi-1,
trak-1, unc-27, unc-52, unc-54, unc-82, uso-1, vab-19, vglu-2, vha-12, vha-16, vha-20, vha-5, vha-6, wrt-4, Y16B4A.2, Y32F6A.4, Y32F6B.1, Y38F2AR.12, Y41D4A.4, Y47G6A.19, Y7A5A.1, ZC434.9, zipt-13, zipt-2.1

Gene set: membrane lipid metabolic process (GO:0006643)
